Organism: Homo sapiens
Source: Harmonizome dataset GO Cellular Component Annotations 2023
Set type: cellular component
Association: gene-cellular component associations from curated gene annotations
Measurement: association by literature curation

Genes (8):
RBBP7, HDAC2, AEBP2, RBBP4, EED, EZH1, EZH2, SUZ12

Gene list: ESC/E(Z) complex
A multimeric protein complex that can methylate lysine-27 and lysine-9 residues of histone H3. In Drosophila the core subunits of the complex include ESC, E(Z), CAF1 (NURF-55) and SU(Z)12. In mammals the core subunits of the complex include EED, EZH2, SUZ12 and RBBP4. (Gene Ontology, GO_0035098)
Link: http://amigo.geneontology.org/amigo/term/GO:0035098
